Organism: Xenopus laevis
Source: Alliance of Genome Resources disease annotations
Evidence codes: IEA electronic annotation

Associated genes (1):
- kcne1.L (potassium channel, voltage gated subfamily E regulatory beta subunit 1 L homeolog): implicated via orthology, IEA based on KCNE1 (Hsa)

Disease: long QT syndrome 5
A long QT syndrome that has material basis in dominant inheritance of mutation in the KCNE1 gene on chromosome 21q22.12.
Identifier: DOID:0110647
Synonyms: LQT5
Parent terms: is a autosomal dominant disease; is a digenic disease; is a long QT syndrome
